dynein light chain binding
Schizosaccharomyces pombe, Gene Ontology annotations

Binding to a light chain of the dynein complex.

Identifier: GO:0045503
Parent terms: is a protein binding
Aspect: molecular function
Evidence codes: IBA biological aspect of ancestor

Genes annotated directly (1):
- dic1 (meiotic dynein intermediate chain Dic1): enables, IBA
